Curated gene-disease associations, DisGeNET
Organism: Homo sapiens

Purine-nucleoside phosphorylase deficiency: PNP
Purpura Fulminans: PROC
Purpura Hemorrhagica: C3, PLAU
Purpura, Nonthrombocytopenic: C3, PLAU
Pustular psoriasis: IL36RN
Pycnodysostosis: CTSK
Pyelonephritis: PIM1
Pyelonephritis acute necrotizing: PIM1
Pyle metaphyseal dysplasia: SFRP4
Pyloric Atresia: ITGB4
Pyogenic Arthritis, Pyoderma Gangrenosum and Acne: PSTPIP1, IL1B
Pyogenic Sacroiliitis: POMC
Pyridoxamine 5-Prime-Phosphate Oxidase Deficiency: PNPO
Pyruvate Carboxylase Deficiency Disease: PC
Pyruvate Dehydrogenase Complex Deficiency Disease, Neonatal: PDHA1, PDHB
Pyruvate Dehydrogenase E1 Alpha Deficiency: PDHA1, LONP1
Pyruvate Dehydrogenase E1-Beta Deficiency: PDHB
Pyruvate Dehydrogenase E2 Deficiency: DLAT
Pyruvate Dehydrogenase E3-Binding Protein Deficiency: PDHX
Pyruvate Metabolism, Inborn Errors: PDHA1
Pyruvate dehydrogenase phosphatase deficiency: PDP1
QUESTION MARK EARS, ISOLATED: EDN1
Quadriparesis: PMP22, TBCD, ITM2B
Quadriplegia: TBCD, PMP22
Qualitative abnormality of granulocyte: ACTB
Quebec platelet disorder: PLAU
RADIOHUMERAL FUSIONS WITH OTHER SKELETAL AND CRANIOFACIAL ANOMALIES: CYP26B1
RADIOULNAR SYNOSTOSIS WITH AMEGAKARYOCYTIC THROMBOCYTOPENIA 1: HOXA11
RADIOULNAR SYNOSTOSIS WITH AMEGAKARYOCYTIC THROMBOCYTOPENIA 2: MECOM
RAHMAN SYNDROME: H1-4
RAINE SYNDROME: FAM20C
RAPP-HODGKIN SYNDROME: TP63
RAS-ASSOCIATED AUTOIMMUNE LEUKOPROLIFERATIVE DISORDER: NRAS, KRAS
REDUCING BODY MYOPATHY, X-LINKED 1A, SEVERE, WITH INFANTILE OR EARLY CHILDHOOD ONSET: FHL1
REDUCING BODY MYOPATHY, X-LINKED 1B, WITH LATE CHILDHOOD OR ADULT ONSET: FHL1
RELA fusion-positive ependymoma: RELA, C11orf95
REM Sleep Deprivation: PTGS1
RENAL ADYSPLASIA: ITGA8, RET, UPK3A
RENAL DYSPLASIA, CYSTIC, SUSCEPTIBILITY TO: BICC1
RENAL HYPODYSPLASIA/APLASIA 2: FGF20
